# gga-miR-551-3p

Organism: Gallus gallus
Source: miRDB v6.0
Method: targets predicted by MirTarget, scored from 50 to 100; a score above 80 is most likely real

Predicted targets, score 80 to 90 (1):
AGPAT2

Predicted targets, score 90 to 100 (1):
- APOO (apolipoprotein O)
